Organism: Homo sapiens
Source: miEAA, NPInter mature

microRNAs (33):
- hsa-miR-18a-3p
- hsa-miR-658
- hsa-miR-4316
- hsa-miR-18b-5p
- hsa-miR-151b
- hsa-miR-92a-2-5p
- hsa-miR-370-3p
- hsa-miR-711
- hsa-miR-3192-5p
- hsa-miR-196b-3p
- hsa-miR-4458
- hsa-miR-4735-5p
- hsa-miR-1226-3p
- hsa-miR-202-3p
- hsa-miR-1238-3p
- hsa-miR-493-3p
- hsa-miR-138-2-3p
- hsa-miR-3065-3p
- hsa-miR-1252-5p
- hsa-miR-223-3p
- hsa-miR-4265
- hsa-miR-499a-3p
- hsa-miR-877-3p
- hsa-miR-98-5p
- hsa-miR-1202
- hsa-miR-4301
- hsa-miR-770-5p
- hsa-miR-127-3p
- hsa-miR-196a-3p
- hsa-miR-493-5p
- hsa-miR-3194-5p
- hsa-miR-760
- hsa-miR-151a-3p

microRNA set: SLC48A1
